# carbohydrate metabolic process

Organism: Pseudomonas aeruginosa PAO1
Source: Gene Ontology annotations
Aspect: biological process
Evidence codes: IBA biological aspect of ancestor; IEA electronic annotation

The chemical reactions and pathways involving carbohydrates, any of a group of organic compounds based of the general formula Cx(H2O)y.

Genes annotated directly (1):
- rpe (ribulose-phosphate 3-epimerase): involved in, IEA; IBA

Genes annotated directly: involved in, IEA (52):
gpsA PA4425 rfaE PA3185 PA2160 PA2112 glmM PA3613 PA4511 PA2321 arnD treA rfaD nagZ fbp PA2164 PA0492 PA2162 glpK PA1517 tal algC fruK PA5438 chiC
rhlB mdcD PA2151 PA5422 PA2163 pgl PA1487 PA5078 PA0608 mtlY mdcE fda bglX PA2152 PA0006 glgP PA3024 ndvB PA3759 PA4312 PA5135 murG PA4457 glmS PA3579
pelA glgB

Genes annotated directly: involved in, IBA (4):
- PA2067 (hydrolase)
- prpC (methylcitrate synthase)
- PA1874 (hypothetical protein)
- pgm (2,3-bisphosphoglycerate-independent phosphoglycerate mutase)

Further genes annotated to more specific terms (132):
aceA aceK alg44 alg8 algA algB algD algE algF algG algI algJ algK algL algP algR algX arnA arnB arnC arnE arnF arnT edd eno
epd galE galU gap glcB glk glpQ gmd hisF2 hisH2 kdsA kdsB lpxA lpxK mdoH migA mtlD ndk PA0224 PA0938 PA1014 PA1356 PA1683 PA1972 PA2022
PA2165 PA2215 PA2216 PA2217 PA2352 PA2794 PA2990 PA3001 PA3157 PA3242 PA3310 PA3430 PA3559 PA4041 PA4069 PA4097 PA4153 PA4338 PA4458 PA4517 PA4636 PA4792 PA4818 PA4820 PA5001
PA5003 PA5008 PA5238 PA5327 PA5439 PA5455 PA5456 PA5457 PA5458 PA5459 pckA pgi pgk ppc ppsA pslB pslI pslJ pykA pykF rbsK rhlC rmd rmlA rmlB
rmlC rmlD rpiA sdaA sdaB tpiA waaA waaC waaF waaG waaL waaP wapR wbpA wbpB wbpD wbpE wbpH wbpI wbpK wbpL wbpM wbpW wbpX wbpY
wbpZ wzm wzt wzx wzy wzz zwf

Identifier: GO:0005975
Synonyms: carbohydrate metabolism
Parent terms: is a primary metabolic process
Child terms with annotated genes: polysaccharide metabolic process (108); monosaccharide metabolic process (28); hexitol metabolic process (3); glycerol metabolic process (7); glyoxylate cycle (3); oligosaccharide metabolic process (28); carbohydrate biosynthetic process (114); carbohydrate catabolic process (34); carbohydrate phosphorylation (1)
